uracil phosphoribosyltransferase activity
Escherichia coli K-12, Gene Ontology annotations

Catalysis of the reaction: diphosphate + UMP = 5-phospho-alpha-D-ribose 1-diphosphate + uracil.

Identifier: GO:0004845
Parent terms: is a pentosyltransferase activity
Aspect: molecular function
Evidence codes: IBA biological aspect of ancestor; IDA direct assay; IEA electronic annotation

Genes annotated directly (1):
- upp (uracil phosphoribosyltransferase): enables, IDA PMID:8856065; IEA; IBA
